nephron tubule epithelial cell differentiation
Homo sapiens, miEAA, miRPathDB GO Biological process mature

microRNAs (6):
- hsa-miR-200a-3p
- hsa-miR-199a-5p
- hsa-miR-200b-5p
- hsa-miR-223-3p
- hsa-miR-200a-5p
- hsa-miR-141-3p
